Organism: Homo sapiens
Source: DSigDB
Evidence: PubChem bioassay activity

Targets (1):
- YES1 (YES proto-oncogene 1, Src family tyrosine kinase): Potency 0.0004 uM; Potency 0.0062 uM

Compound: Saracatinib
